Organism: Xenopus laevis
Source: Gene Ontology annotations
Aspect: molecular function
Evidence codes: IEA electronic annotation; ISS sequence or structural similarity

Genes annotated directly (4):
- grk1.S: enables, IEA
- grk1.L: enables, IEA
- grk7.L: enables, IEA; ISS
- grk7.S: enables, IEA; ISS

GO term: rhodopsin kinase activity
Catalysis of the reaction: ATP + rhodopsin = ADP + phosphorhodopsin.
Identifier: GO:0050254
Synonyms: rhodopsin kinase (phosphorylating) activity
Parent terms: is a G protein-coupled receptor kinase activity
